# ribonuclease T1 activity

Organism: Aspergillus nidulans FGSC A4
Source: Gene Ontology annotations
Aspect: molecular function
Evidence codes: IEA electronic annotation

Catalysis of the endonucleolytic cleavage to nucleoside 3'-phosphates and 3'-phosphooligonucleotides ending in Gp with 2',3'-cyclic phosphate intermediates.

Genes annotated directly (1):
- ANIA_01723 (extracellular guanyl-specific ribonuclease RntA): enables, IEA

Identifier: GO:0046589
Synonyms: ribonuclease F1; RNase T1 activity
Parent terms: is a RNA endonuclease activity; is a phosphorus-oxygen lyase activity
